Planktothrix agardhii: curated Gene Ontology annotations
Source: UniProt-GOA
Evidence codes: EXP inferred from experiment

gas vesicle (cellular component, GO:0031411)
- gvpC (Gas vesicle protein C): located in, EXP PMID:1527496

gas vesicle shell (cellular component, GO:0033172)
- gvpA (Gas vesicle protein A): located in, EXP PMID:1527496
